TG(16:0/18:2(9Z,12Z)/20:3n6)
Homo sapiens, Harmonizome dataset HMDB Metabolites of Enzymes

Link: http://www.hmdb.ca/metabolites/HMDB44265
Set type: metabolite
Association: protein-metabolite associations by manual literature curation
Measurement: association by literature curation

Genes (34):
MOGAT3, DGAT2, MOGAT2, MTTP, LIPG, APOA5, CPT1A, PNLIP, CETP, P4HB, PNPLA3, APOC3, APOB, CES1, CPT1B, MOGAT1, PNLIPRP2, PLB1, APOA4, LIPA, PNPLA4, PNLIPRP1, DGAT1, CPT2, LIPE,
APOA1, LIPC, MGLL, LIPF, CD36, SLC27A1, LPL, APOE, CEL
